Disease: nephrogenic diabetes insipidus
Species: Saccharomyces cerevisiae S288C
Database: Alliance of Genome Resources disease annotations
Description: A diabetes insipidus that is characterized by a complete or partial resistance of the kidneys to vasopressin (ADH).
Identifier: DOID:12387
Synonyms: acquired nephrogenic diabetes insipidus; ADH-Resistant Diabetes Insipidus; Congenital Nephrogenic Diabetes Insipidus; Diabetes Insipidus Renalis; NDI; vasopressin-resistant diabetes insipidus
Parent terms: is a kidney disease; is a diabetes insipidus
Child terms with annotated genes: nephrogenic diabetes insipidus type 2 (2)
Evidence codes: IEA electronic annotation

Associated genes (8):
- AQY1 (Aqy1p): marker via orthology, IEA based on Aqp2 (Rno) | implicated via orthology, IEA based on AQP2 (Hsa), Aqp2 (Mmu)
- AQY3 (Aqy3p): implicated via orthology, IEA based on Aqp3 (Mmu)
- BOR1 (Bor1p): implicated via orthology, IEA based on Slc4a4 (Rno)
- BRE1 (E3 ubiquitin-protein ligase BRE1): marker via orthology, IEA based on Rnf40 (Rno)
- FPS1 (Fps1p): implicated via orthology, IEA based on Aqp3 (Mmu)
- HST1 (histone deacetylase HST1): implicated via orthology, IEA based on Sirt1 (Mmu)
- SIR2 (NAD-dependent histone deacetylase SIR2): implicated via orthology, IEA based on Sirt1 (Mmu)
- YLL053C (uncharacterized protein): implicated via orthology, IEA based on AQP2 (Hsa), Aqp2 (Mmu) | marker via orthology, IEA based on Aqp2 (Rno)
